Structure: V4R
Species: Caenorhabditis elegans
Database: WormBase anatomy annotations
Description: Seam hypodermal cell, postembryonic blast cell
Identifier: WBbt:0004892
Parent terms: is a seam cell; is a V cell

Genes expressed here (22):
- mab-5 (Homeobox protein mab-5): uncertain, WBPaper00001639
- plx-1 (Sema domain-containing protein): WBPaper00005257
- cam-1 (Tyrosine-protein kinase receptor cam-1): WBPaper00003653
- nhr-168 (Nuclear Hormone Receptor family): WBPaper00005281
- ceh-20 (Homeobox protein ceh-20): WBPaper00025016
- hbl-1 (C2H2-type domain-containing protein;Hunchback-like protein): WBPaper00003392
- rnt-1 (Runt-related transcription factor rnt-1): WBPaper00026868
- kcnl-2 (Calmodulin-binding domain-containing protein): WBPaper00044193
- cki-1 (Cyclin-dependent kinase inhibitor 1): WBPaper00003201
- peb-1 (FLYWCH-type zinc finger-containing protein peb-1): WBPaper00024643
- nhr-25 (Nuclear hormone receptor family member nhr-25): WBPaper00004124
- vab-1 (Ephrin receptor 1): WBPaper00040551
- daf-3 (Smad protein daf-3): WBPaper00002915
- dpy-19 (C-mannosyltransferase dpy-19): WBPaper00004437
- egl-18 (Putative transcription factor egl-18): WBPaper00042342
- lin-22 (Helix-loop-helix protein lin-22): WBPaper00053295
- ceh-16 (Homeobox protein engrailed-like ceh-16): WBPaper00024903
- pal-1 (Homeobox protein pal-1): WBPaper00059061
- cye-1 (G1/S-specific cyclin-E): WBPaper00005708
- scc-1 (Sister chromatid cohesion protein 1): WBPaper00005937
- cdh-3 (Cadherin-3): WBPaper00002636
- lin-14 (Protein lin-14): WBPaper00001137; WBPaper00001468

Genes expressed here: WBPaper00040986 (5):
die-1, nhr-23, myrf-2, rbm-26, dsl-1
